Organism: Homo sapiens
Source: miEAA, NPInter mature

microRNAs (1):
- hsa-miR-106a-3p

microRNA set: THSD1P1
